# ATF2 (activating transcription factor 2)

Organism: Homo sapiens
Source: ChEA3, GTEx co-expression library
Content: the 300 genes whose expression follows the factor's most closely across GTEx samples

Co-expressed genes (300):
ZDHHC17, MICU3, MATR3, PSIP1, PJA2, AKAP11, ZFP28, TRAF3IP2-AS1, HDGFL3, CDK14, KPNA5, NF1, ZFP90, HACE1, FLAD1, ZC3H12B, CHIC1, CCDC82, ZBTB7B, LCA5, ARL6, SPIN1, PCNP, SLC35A4, NUDT21,
ZNF568, ZNF25, CAMSAP2, RSF1, SCAMP2, ZNF391, BLOC1S6, FBXL2, DDHD2, MAP9, DNAJB14, APPBP2, AKT3, RPS6KB2, ZFP82, SERINC1, CNRIP1, TRIM23, GOLM2, KIDINS220, CEP170, ATG12, ZBTB41, NLGN1, CASD1,
SLC61A1, KIF3A, SCAMP1, PDE1A, BBS7, FAM66C, EID2B, ZNF470, UBAC2, GPALPP1, RPRD1A, MIB1, PPP1CA, ACTR6, DNAL1, RAB1B, QARS, ZNF569, CEP120, TERF1, BOLA3-DT, TMEM134, FZD3, FAM199X, LIN52,
MARK2, NDFIP1, ZDHHC5, APRT, GPRASP3, NLRX1, CASZ1, KRABD4, ZNF583, NAP1L3, CCDC12, FMR1, NOVA1, CALM2, USP33, MAGEH1, MINDY3, FAM228B, GPR157, DZIP1, FGFR1OP2, C6orf47, TRIM37, HSPA13, ZNF461,
PREPL, LYPLA2, TEN1, ICA1L, GNPDA2, PLEKHA3, AP3M2, RNPEPL1, MAP1B, DNM1L, WDR7, VAMP8, ZNF582-DT, HDX, SH2D3A, ZNF610, EID1, DNAJC18, VPS25, RDH13, SEC62, ZMYM4, TERF2IP, MAPK8, ZFP1,
ARL6IP1, CDC42BPA, USP51, FAM169A, CD200, DGKE, EFNA4, MMP16, PCYT1A, DNM2, SCRN1, SCAMP3, ZFR, APEX2, CBLC, EIF6, PNMA1, CPLANE1, VAMP4, TRAF7, ZFP30, SYNJ1, IGIP, BRMS1, ABI2,
ZCCHC18, APH1A, WAC, LAD1, CLCN6, BTBD8, TMEM164, EPS15, NAP1L2, CAPN1, TRPC1, GDAP1, CEP290, JUP, CRYZL1, CLTB, PRKACB, PRELID3A, ZNF177, STARD3NL, DNM3, EEIG2, ZNF721, C5orf24, RNF11,
SACK1G, SCAI, FAM110A, ZBED8, SGIP1, TM2D3, PKP3, GARNL3, SPINT1, TSPYL4, PRICKLE3, GNB5, MAGI2, UBE2V2, NOL4, MORF4L1, MUL1, ZFP2, NAPB, ZNF529, RUFY2, EIF4A2, BAG4, NALCN, MAPK13,
GPRASP2, SNAP91, SLC35G2, NR2F1-AS1, C19orf33, BLTP1, SCN3A, GGT6, TMEM127, PDS5B, CLASP2, CNTN1, SGTB, NEXMIF, ARB2A, PUSL1, RREB1, TCEAL7, CAMTA1, DCUN1D4, NKIRAS2, MIPEP, BEND6, MTMR9, NUDT22,
HDGF, ESRP1, WASF3, NSD3, CEP97, NAP1L5, REEP4, FASTKD4, BMI1, KREMEN1, MBNL2, TOGARAM1, RRAGB, GLS, TMEM14A, ARF6, RAB25, ANKRD34C, CDS2, PNMA8A, GET1, BAK1, IMPA2, LRCH2, CRB3,
GNAQ, IGSF3, ATP9A, GTF2A1, WDR55, NAPRT, BICD1, TCEA2, STAP2, MOSMO, PPP1R13L, NEGR1, THAP5, FAM216A, MINDY2, MYO5A, IFT38, MAPK9, SCOC, RTN1, TXNDC16, ADGRL3, ATP6V1C1, SDC1, FRS3,
EIF3K, SNAP25-AS1, RAB28, ZDHHC12, FAM218A, NBEAL2, NRXN1, IRF6, KLC1, MTMR7, C2CD5, ZBED11, SGPP1, RAB6A, TNRC6C, GPRASP1, SACK1H, CLUH, ARHGEF5, PPFIA2, INAVA, GALNT13, B4GALT6, RTCB, KCTD7
